Machimus arthriticus: curated Gene Ontology annotations
Source: UniProt-GOA
Evidence codes: EXP inferred from experiment

extracellular region (cellular component, GO:0005576)
- P0DQJ0 (U-Asilidin(1)-Mar3a): located in, EXP PMID:29303983
- P0DQI9 (U-Asilidin(1)-Mar2a): located in, EXP PMID:29303983
- P0DQI8 (U-Asilidin(1)-Mar1a): located in, EXP PMID:29303983
